neuron remodeling (GO:0016322)
Mus musculus, miEAA, GO Annotations indirect mature

microRNAs (72):
mmu-miR-105, mmu-miR-106a-5p, mmu-miR-10a-5p, mmu-miR-10b-5p, mmu-miR-1195, mmu-miR-1197-3p, mmu-miR-1199-5p, mmu-miR-124-3p, mmu-miR-129-1-3p, mmu-miR-129-2-3p, mmu-miR-129-5p, mmu-miR-135a-5p, mmu-miR-136-5p, mmu-miR-139-5p, mmu-miR-150-5p, mmu-miR-15a-5p, mmu-miR-16-5p, mmu-miR-17-5p, mmu-miR-181a-5p, mmu-miR-1929-5p, mmu-miR-1933-3p, mmu-miR-19b-3p, mmu-miR-200b-3p, mmu-miR-20a-5p, mmu-miR-24-3p,
mmu-miR-26a-5p, mmu-miR-290a-5p, mmu-miR-291a-3p, mmu-miR-292a-5p, mmu-miR-294-3p, mmu-miR-295-3p, mmu-miR-297a-5p, mmu-miR-297b-5p, mmu-miR-297c-5p, mmu-miR-298-5p, mmu-miR-301b-3p, mmu-miR-302a-3p, mmu-miR-302b-3p, mmu-miR-302d-3p, mmu-miR-3064-5p, mmu-miR-3065-5p, mmu-miR-3074-2-3p, mmu-miR-3082-5p, mmu-miR-3085-3p, mmu-miR-3089-5p, mmu-miR-31-5p, mmu-miR-3110-5p, mmu-miR-324-3p, mmu-miR-339-5p, mmu-miR-340-5p,
mmu-miR-3475-3p, mmu-miR-34b-5p, mmu-miR-425-5p, mmu-miR-431-5p, mmu-miR-511-5p, mmu-miR-5114, mmu-miR-5125, mmu-miR-5127, mmu-miR-5133, mmu-miR-5135, mmu-miR-532-5p, mmu-miR-541-5p, mmu-miR-669b-5p, mmu-miR-669e-5p, mmu-miR-677-5p, mmu-miR-694, mmu-miR-706, mmu-miR-709, mmu-miR-759, mmu-miR-760-3p, mmu-miR-804, mmu-miR-877-5p
